microRNA set: CHFR
Species: Homo sapiens
Database: miEAA, miRTarBase mature

microRNAs (2):
hsa-miR-10a-5p, hsa-miR-24-3p
